# Tumor Immunity

Organism: Homo sapiens
Source: DisGeNET, all sources
Class: Disease or Syndrome

Score 0.1 to 0.3 (4):
CTLA4, IFNG, TNFRSF9, CD274

Score below 0.1, mostly text-mined (333):
ERBB2, MUC1, FOXP3, HAVCR2, IL2, IL10, VTCN1, IL33, CALR, TNF, ISG20, NT5E, TP53, VEGFA, KLRK1, PDCD1LG2, LINC01194, KLRC4-KLRK1, CD86, CEACAM5, IL2RA, IL18, CXCL10, PDCD1, PIK3CA,
PTPN11, CCL5, TRBV20OR9-2, TNFRSF4, STING1, ENTPD1, CDR2, CCR4, ICAM1, IL1A, IL6, IL9, IL17A, IDO1, LAG3, LGALS9, CD200, PIK3CB, PIK3CD, PIK3CG, CCL21, PMEL, STAT3, TAT, CDR3,
SOCS1, TNFSF14, TNFSF9, TIGIT, AFP, AHR, KLK3, ARG1, ARR3, BRAF, CASR, CD27, CD80, CD38, CD40, CD58, CDKN2A, CEACAM3, CEACAM7, CHI3L1, CSF2, CXADR, DCT, EGFR, MTOR,
HLA-G, HSPA1A, HSPA1B, HSPD1, IFNA1, IFNA13, IGF1R, IL1B, IL13, LEP, LGALS1, LGALS3, CIITA, PLAG1, PRKAR1A, MAP2K7, PROS1, PSG2, PVR, RANBP2, SATB1, SPG7, STAT6, TERT, TGFB1,
TLR4, TYRP1, TNFSF11, TNFRSF25, RIPK1, TNFRSF11A, SOCS3, NPEPPS, NR1I3, TRIM13, YAP1, MERTK, RIPK3, DKK2, ICOS, PSAT1, CMTM6, CD276, BTLA, NCR3LG1, MIR21, CXADRP1, MICA, ADAM10, PARP1,
AKT1, ALK, APC, BIRC3, XIAP, AR, AREG, B2M, BCL2, TNFRSF17, OPN1SW, CEACAM1, PRDM1, BRCA1, BRCA2, BST2, BTN1A1, CA9, CD1D, CD28, TNFSF8, CD40LG, CD47, CD69, CD70,
CEBPB, CISH, CLTA, LTB4R, COL11A2, CREBBP, CSF1, CSF1R, CTNNB1, GADD45A, DEFB4A, DPP4, DRD3, E2F1, EPHA2, EIF4E, EP300, EPAS1, EPHB2, ESR1, EZH2, FAP, FASN, FCGR2B, FCGRT,
MLANA, FOS, FOSB, FPR2, GPC3, GUCY2C, HGF, HIF1A, HK2, HMGB1, HOXD13, HSPA4, IRF8, IKBKB, IL4, IL10RA, IL10RB, IL15, IRF3, IRF5, ITGAM, JUN, JUNB, JUND, KDR,
KLRC1, KRAS, LAMP1, LCP2, EPCAM, SCGB2A2, MICB, KMT2A, MMP9, MPL, MRC1, MX1, NEDD4, PRKN, PEX14, PF4, PIM1, PLD2, PLK1, PPARG, PTPA, PRKCA, PRKCB, PRKCI, MAPK1,
MAPK3, PRSS1, PTGS2, PTPN2, PLAAT4, RASA1, OPN1LW, REN, ROS1, SGTA, SIGLEC1, STK11, ADAM17, TAFAZZIN, HNF1A, TCF7, TDO2, TFAM, TGFB2, TGFB3, THBS1, TLR1, TPI1, HSP90B1, TRAF6,
TRP-AGG2-5, TRP-AGG2-6, TRPC1, TYR, UQCRFS1, ZAP70, ZFP36, USP7, ARHGEF5, TAM, RASAL1, GPR65, PDE5A, ADAM9, TNFRSF14, SIGLEC5, TNFRSF18, TNFRSF10A, CFLAR, KAT2B, TIMELESS, SPAG9, SMC3, EBAG9, DCLK1,
NCR1, ISG15, VGLL4, RB1CC1, HDAC6, BCL2L11, CD96, MSLN, B3GNT3, IFI30, CD226, CCL27, MALT1, RALBP1, PIM2, FSTL1, KDM1A, DIP2A, ICOSLG, SIRT1, WWTR1, HAVCR1, SIGLEC7, AGO2, IL37,
SIGLEC9, TBK1, LINC00328, TLR7, TLR8, YTHDF2, TET2, BATF3, PAG1, PCBP4, RHOJ, SEMA6A, PINK1, MPPE1, VASH2, ANTXR1, DNER, PRRT2, REG3G, CD200R1, DDX53, SIGLEC15, MACC1, TEX9, RTL1,
MIR142, MIR15A, MIR301A, MIR93, MIR590, CCR2, DEFB4B, H3P10

UMLS: C1519680
